prosthesis
Homo sapiens, Harmonizome dataset GeneRIF Biological Term Annotations

Set type: biological term
Association: gene-biological term associations from literature-supported statements describing functions of genes
Measurement: association by literature curation

Genes (10):
CALCA, CRP, ICAM1, IL6, IL6R, PCOLCE, TNF, TNFRSF11B, TNFSF11, TNNT2
